Compound: adenosine
Species: Homo sapiens
Database: DSigDB
Evidence: approved drug, ChEMBL activity

Targets (1):
- SLC5A7 (solute carrier family 5 member 7): IC50 570.65 nM; IC50 199.53 nM
